Phenotype: regulation of heart looping
Species: Danio rerio
Database: ZFIN single-gene phenotypes, by affected structure or process
Description: Any process that modulates the frequency, rate or extent of heart looping.
Identifier: GO:1901207
Synonyms: regulation of cardiac looping
Parent terms: is a regulation of morphogenesis of an epithelium
Regulates: regulates heart looping
Aspect: biological process

Genes whose perturbation gives this phenotype (2):
- mns1 (meiosis-specific nuclear structural 1): (decreased process quality) mns1<sq5724/sq5724> ZDB-PUB-240716-2
- cfap53 (cilia and flagella associated protein 53): (decreased process quality) cfap53<sq5725/sq5725> ZDB-PUB-240716-2
